endocytic recycling
Schizosaccharomyces pombe, Gene Ontology annotations

The directed movement of membrane-bounded vesicles from endosomes back to the plasma membrane, a trafficking pathway that promotes the recycling of internalized transmembrane proteins.

Identifier: GO:0032456
Synonyms: retrograde transport, endosome to plasma membrane
Parent terms: is a endosomal transport; is a vesicle-mediated transport to the plasma membrane
Child terms with annotated genes: endosome to plasma membrane protein transport (7)
Aspect: biological process
Evidence codes: IBA biological aspect of ancestor; IMP mutant phenotype; ISO sequence orthology; NAS non-traceable author statement

Genes annotated directly (7):
- vps29 (retromer complex subunit Vps29): involved in, NAS PMID:16622069
- vps26 (retromer complex arrestin related endocytic adaptor ubunit Vps26): involved in, NAS PMID:16622069
- cdc42 (Rho family GTPase Cdc42): involved in, IMP PMID:23060961
- vps5 (retromer complex subunit Vps5): involved in, NAS PMID:16622069
- vps17 (retromer complex subunit Vps17): involved in, NAS PMID:16622069
- pof6 (exocyst complex subunit Exo5-like, F-box protein Pof6): involved in, ISO
- vps35 (retromer complex subunit Vps35): involved in, NAS PMID:16622069

Genes annotated directly: involved in, IBA (7):
- vps54 (GARP complex subunit Vps54)
- snx3 (sorting nexin Snx3)
- atg2402 (autophagy associated protein)
- dnf1 (P-type ATPase)
- vps52 (GARP complex subunit Vps52)
- atg24 (autophagy associated protein Atg24)
- SPOM_SPBC887.12 (P-type ATPase)

Complexes and other annotated entities (1):
- Retromer complex: involved in, NAS PMID:16622069

Further genes annotated to more specific terms (6):
- apm1 (AP-1 complex subunit mu)
- chc1 (clathrin heavy chain Chc1)
- apl2 (AP-1 adaptor complex beta subunit Apl2)
- apl4 (AP-1 complex subunit gamma)
- ypt3 (Rab11 family GTPase Ypt3)
- vas2 (AP-1 complex subunit sigma)
